Organism: Caenorhabditis elegans
Source: WormEnrichr library Phenotypes WormBase 2018
Set type: genes associated with a phenotype

Genes (9):
inx-19, gcy-28, tax-4, dgk-1, egl-4, nsy-1, ceh-36, pkc-1, lim-4

Set: butanone chemotaxis variant WBPhenotype:0001469
